Organism: Homo sapiens
Source: Gene Ontology annotations
Aspect: biological process
Evidence codes: IDA direct assay

Genes annotated directly (1):
- NSUN6 (NOP2/Sun RNA methyltransferase 6): involved in, IDA PMID:26160102

Further genes annotated to more specific terms (2):
NSUN2, NSUN3

GO term: tRNA C5-cytosine methylation
The process whereby a cytosine in a tRNA is methylated at position 5 of the cytosine.
Identifier: GO:0002946
Parent terms: is a tRNA methylation
Child terms with annotated genes: tRNA wobble base cytosine methylation (2)
